GO term: urease complex
Species: Pseudomonas aeruginosa PAO1
Database: Gene Ontology annotations
Description: A multiprotein nickel-containing complex that possesses urease activity (catalysis of the hydrolysis of urea to ammonia and carbon dioxide).
Identifier: GO:0035550
Parent terms: is a catalytic complex; part of cytoplasm
Aspect: cellular component
Evidence codes: IEA electronic annotation

Genes annotated directly (1):
- ureB (urease subunit beta): part of, IEA
